GO term: regulation of heart rate by cardiac conduction
Species: Macaca mulatta
Database: Gene Ontology annotations
Description: A cardiac conduction process that modulates the frequency or rate of heart contraction.
Identifier: GO:0086091
Parent terms: is a regulation of heart rate; is a cardiac conduction
Aspect: biological process
Evidence codes: IBA biological aspect of ancestor; IEA electronic annotation

Genes annotated directly (4):
- MRPS6 (mitochondrial ribosomal protein S6): involved in, IBA; IEA
- KCNE5 (potassium voltage-gated channel subfamily E regulatory subunit 5): involved in, IBA; IEA
- SCN3B (sodium voltage-gated channel beta subunit 3): involved in, IEA; IBA
- KCNE3 (potassium voltage-gated channel subfamily E regulatory subunit 3): involved in, IBA; IEA

Genes annotated directly: involved in, IEA (24):
ACE, AKAP9, ANK2, CACNA1C, CACNA1D, CACNA2D1, CACNB2, CTNNA3, DSC2, DSG2, DSP, HCN4, JUP, KCNA5, KCND3, KCNJ2, KCNJ5, KCNQ1, PKP2, SCN2B, SCN4B, SCN5A, SRC, TRPM4

Genes annotated directly: involved in, IBA (4):
KCNH6, KCNH2, KCNE4, SCN1B
